GO term: negative regulation of protein sumoylation
Species: Gallus gallus
Database: Gene Ontology annotations
Description: Any process that stops, prevents, or reduces the frequency, rate or extent of the addition of SUMO groups to a protein.
Identifier: GO:0033234
Synonyms: negative regulation of sumoylation
Parent terms: is a regulation of protein sumoylation; is a negative regulation of protein modification by small protein conjugation or removal
Regulates: negatively regulates protein sumoylation
Aspect: biological process
Evidence codes: IEA electronic annotation; ISS sequence or structural similarity

Genes annotated directly (1):
- CAPN3 (calpain 3): involved in, IEA; ISS

Genes annotated directly: involved in, IEA (4):
CTNNB1 GN3L PARK7 PIAS3
